ectopic expression transgene WBPhenotype:0001276
Caenorhabditis elegans, WormEnrichr library Phenotypes WormBase 2018

Set type: genes associated with a phenotype

Genes (130):
- ajm-1 (Apical junction molecule;Apical junction molecule ajm-1)
- amo-8
- amo-9
- arp-6 (Actin-like protein C08B11.6)
- ash-2 (B30.2/SPRY domain-containing protein;Set1/Ash2 histone methyltransferase complex subunit ash-2)
- bet-1 (Bromodomain-containing protein bet-1)
- C08B11.9 (uncharacterized protein)
- C17C3.24 (uncharacterized protein)
- C33D12.17 (ncRNA)
- ccar-1 (DBC1/CARP1 catalytically inactive NUDIX hydrolase domain-containing protein;SAP domain-containing ribonucleoprotein)
- cdk-1 (Cyclin-dependent kinase 1)
- cdt-2 (WD_REPEATS_REGION domain-containing protein)
- ceh-20 (Homeobox protein ceh-20)
- ceh-31 (Homeobox protein ceh-31)
- ces-2 (Transcription factor ces-2)
- cki-1 (Cyclin-dependent kinase inhibitor 1)
- cog-1 (Homeobox domain-containing protein)
- cth-2 (Putative cystathionine gamma-lyase 2)
- cyd-1 (G1/S-specific cyclin-D)
- daf-2 (Insulin-like receptor subunit beta;Protein kinase domain-containing protein;receptor protein-tyrosine kinase)
- dcp-66 (Transcription factor dcp-66)
- dnj-11 (DnaJ homolog subfamily C member 2)
- dpy-30 (Dosage compensation protein dpy-30)
- egl-18 (Putative transcription factor egl-18)
- egl-38 (Paired box protein 5 homolog)
- egl-9 (Hypoxia-inducible factor prolyl hydroxylase)
- emb-46
- emb-48
- emb-49
- epc-1 (Enhancer of polycomb-like protein)
- F29B9.5 (Thioredoxin domain-containing protein)
- fbf-1 (Fem-3 mRNA-binding factor 1)
- gei-4 (BZIP domain-containing protein)
- gfl-1 (YEATS domain-containing protein)
- gld-1 (Female germline-specific tumor suppressor gld-1)
- gld-4 (Poly(A) RNA polymerase gld-4)
- gsk-3 (Glycogen synthase kinase-3)
- hcf-1 (Host cell factor homolog hcf-1)
- hda-1 (Histone deacetylase 1)
- hlh-25 (Helix-loop-helix protein 25)
- hlh-26 (Helix-loop-helix protein 26)
- hlh-27 (BHLH domain-containing protein)
- hlh-28 (BHLH domain-containing protein)
- hlh-29 (BHLH domain-containing protein)
- hmg-1.2 (High mobility group protein 1.2)
- htz-1 (Histone H2A.V)
- ifet-1 (Translational repressor ifet-1)
- inx-1 (Innexin)
- isw-1 (Chromatin-remodeling complex ATPase chain isw-1)
- K12C11.1 (Peptidase M24 domain-containing protein;Xaa-Pro dipeptidase)
- lag-1 (Suppressor of hairless protein homolog)
- let-418 (Protein let-418)
- let-60 (Ras protein let-60)
- lin-1 (ETS domain-containing protein)
- lin-15B (Protein lin-15B)
- lin-17 (Frizzled-4)
- lin-35 (Retinoblastoma-like protein homolog lin-35)
- lin-39 (Homeobox protein lin-39)
- lin-44 (Abnormal cell lineage protein 44)
- lin-53 (putative histone-binding protein lin-53)
- lin-54 (CRC domain-containing protein;Protein lin-54)
- lin-9 (Protein lin-9)
- lit-1 (Serine/threonine kinase NLK)
- lst-1 (Lateral signaling target 1 protein)
- lst-2 (Lateral signaling target protein 2)
- lst-4 (PX domain-containing protein;Sorting nexin lst-4)
- lsy-22 (STI1 domain-containing protein)
- mccc-1 (Methylcrotonoyl-CoA carboxylase subunit alpha, mitochondrial)
- med-1 (GATA-type domain-containing protein)
- med-2 (GATA-type domain-containing protein)
- mep-1 (MOG interacting and ectopic P-granules protein 1)
- mes-4 (Histone-lysine N-methyltransferase mes-4)
- mex-1 (C3H1-type domain-containing protein)
- mex-3 (Growth-regulating factor;K Homology domain-containing protein)
- mex-5 (Zinc finger protein mex-5)
- mex-6 (Zinc finger protein mex-6)
- mlt-10 (Molting protein mlt-10)
- mmcm-1 (putative methylmalonyl-CoA mutase, mitochondrial)
- mrg-1 (Mortality factor related protein 1)
- mys-1 (Histone acetyltransferase Tip60 homolog)
- mys-4 (Histone acetyltransferase)
- neg-1 (Negative Effect on Gut development)
- nhr-25 (Nuclear hormone receptor family member nhr-25)
- nhr-67 (Nuclear hormone receptor family member nhr-67)
- oma-1 (CCCH-type zinc finger protein oma-1)
- oma-2 (CCCH-type zinc finger protein oma-2)
- pag-6
- par-1 (Serine/threonine-protein kinase par-1)
- pccb-1 (Propionyl-CoA carboxylase beta chain, mitochondrial)
- pgl-1 (Guanyl-specific ribonuclease pgl-1)
- pie-1 (Pharynx and intestine in excess protein 1)
- pop-1 (Protein pop-1)
- pos-1 (RNA-binding protein pos-1)
- pry-1 (Axin-like protein pry-1)
- rbbp-5 (Retinoblastoma-binding protein homolog 5)
- rpb-11 (putative DNA-directed RNA polymerase II subunit RPB11)
- ruvb-1 (RuvB-like 1)
- ruvb-2 (RuvB-like 2)
- set-16 (PHD-type domain-containing protein)
- sex-1 (Steroid hormone receptor family member cnr14)
- sin-3 (Paired amphipathic helix protein sin-3)
- skn-1 (BZIP domain-containing protein;Protein skinhead-1)
- smo-1 (Small ubiquitin-related modifier)
- sop-2 (Polycomb protein sop-2;SAM domain-containing protein)
- sop-3 (Mediator complex subunit 1;Mediator of RNA polymerase II transcription subunit 1.1)
- sor-1 (Sop-2-related protein 1)
- spn-4 (RRM domain-containing protein)
- sumv-1 (Protein sumv-1)
- sumv-2 (Protein sumv-2)
- sys-1 (Beta-catenin homolog sys-1)
- tbx-8 (T-box transcription factor tbx-8)
- tbx-9 (T-box transcription factor tbx-9)
- tftc-5 (General transcription factor 3C polypeptide 5)
- tra-1 (Sex-determining transformer protein 1)
- trr-1 (Transcription-associated protein 1)
- uba-2 (SUMO-activating enzyme subunit uba-2)
- ubc-9 (SUMO-conjugating enzyme UBC9)
- unc-37 (Transcription factor unc-37)
- unc-55 (Nuclear hormone receptor unc-55)
- unc-62 (Homeobox protein unc-62)
- utx-1 (JmjC domain-containing protein)
- vab-7 (Homeobox protein vab-7)
- vhl-1 (von Hippel-Lindau tumor suppressor homolog)
- wdr-5.1 (WD repeat-containing protein wdr-5.1)
- wrm-1 (Armadillo repeat-containing protein wrm-1)
- xol-1 (XO lethal protein 1)
- zfp-1 (Zinc finger protein zfp-1)
- ZK1127.3 (EAF7 family protein)
- ZK1127.4 (Protein BCCIP homolog)
- ZK637.18 (pseudo)
